# cellular response to salt stress

Organism: Schizosaccharomyces pombe
Source: Gene Ontology annotations
Aspect: biological process
Evidence codes: IDA direct assay

Any process that results in a change in state or activity of a cell (in terms of movement, secretion, enzyme production, gene expression, etc.) as a result of a stimulus indicating an increase or decrease in the concentration of salt (particularly but not exclusively sodium and chloride ions) in the environment.

Genes annotated directly (1):
- orb6 (serine/threonine protein kinase Orb6): involved in, IDA PMID:12646585

Further genes annotated to more specific terms (1):
- trk2 (plasma membrane potassium ion transmembrane transporter Trk2)

Identifier: GO:0071472
Synonyms: cellular response to ionic osmotic stress; cellular salinity response
Parent terms: is a response to salt stress; is a cellular response to osmotic stress
Child terms with annotated genes: cellular response to cation stress (1)
